# methoxsalen

Organism: Homo sapiens
Source: DSigDB
Evidence: approved drug, PubChem bioassay activity

Targets (8):
- ACHE (acetylcholinesterase (Yt blood group)): IC50 0.76 uM
- CYP1A2 (cytochrome P450 family 1 subfamily A member 2): IC50 0.04 uM
- ABCB1 (ATP binding cassette subfamily B member 1)
- CYP2C19 (cytochrome P450 family 2 subfamily C member 19)
- AHR (aryl hydrocarbon receptor): Potency 0.3758 uM; AhR Potency (uM) 0.485577 uM
- CYP2D6 (cytochrome P450 family 2 subfamily D member 6 (gene/pseudogene)): Potency 5.0119 uM
- CYP3A4 (cytochrome P450 family 3 subfamily A member 4): Potency 6.3096 uM; Potency 12.5893 uM
- ESR1 (estrogen receptor 1): Potency 4.3935 uM; Potency 25.1189 uM; Ratio Potency (uM) 55.2907 uM
